Vascular Endothelial Growth Factor Overexpression
Homo sapiens, Harmonizome dataset DisGeNET Gene-Disease Associations

Link: https://www.disgenet.org/browser/0/1/0/C3267003
Set type: disease
Association: gene-disease associations curated from genetic association studies
Measurement: genetic association by data aggregation from genome-wide association and other genetic association studies

Genes (25):
TP53, CHI3L1, COL18A1, VEGFA, MTOR, AKT1S1, STAT3, PECAM1, CTNNB1, BCL2, DPYSL3, CPEB1, NRP1, ERBB2, F3, SP1, MB, VHL, PTGS2, FABP4, EGFR, F2R, CPEB4, PCNA, HIF1A
